DHRS11
Homo sapiens, miEAA, NPInter mature

microRNAs (11):
hsa-miR-151a-3p, hsa-miR-185-3p, hsa-miR-219a-5p, hsa-miR-31-5p, hsa-miR-3139, hsa-miR-3184-3p, hsa-miR-4306, hsa-miR-4644, hsa-miR-491-3p, hsa-miR-6884-5p, hsa-miR-7-2-3p
